# amacrine cell differentiation

Organism: Homo sapiens
Source: Harmonizome dataset GO Biological Process Annotations 2023
Set type: biological process
Association: gene-biological process associations from curated gene annotations
Measurement: association by literature curation

The process in which a relatively unspecialized cell acquires specialized features of an amacrine cell, an interneuron generated in the inner nuclear layer (INL) of the vertebrate retina. Amacrine cells integrate, modulate, and interpose a temporal domain in the visual message presented to the retinal ganglion cells, with which they synapse in the inner plexiform layer. Amacrine cells lack large axons. (Gene Ontology, GO_0035881)

Genes (5):
FOXN4 NEUROD1 NEUROD4 PTF1A RORB

Link: http://amigo.geneontology.org/amigo/term/GO_0035881
